PMC7176650-41389 2020 225 MOESM1 ESM.docx-0-Supplementary Table 1 List Of EGFR-interacting Proteins 2 EGFR
Homo sapiens, Enrichr library Rummagene kinases

Study: PMC7176650
Set type: gene sets mined from supplementary tables of open-access papers
Resource: https://rummagene.com/

Genes (199):
ABCB10, ABCB7, ABCC1, ACAD9, ACADM, ACIN1, ACLY, ACOT1, ACOT2, AFG3L2, AGPS, AK2, AK4, AK4P3, ALDH18A1, ALDH1B1, ALDH7A1, APMAP, APOB, ARG1, ATAD3A, ATAD3B, ATAD3C, ATP2A2, ATP6V0A2,
BCS1L, CASP14, CAT, CCT3, CCT4, CCT8, CDC5L, CFL1, CIT, CLPX, COQ6, CPT1A, CPT2, DBT, DDX17, DDX21, DDX27, DDX3X, DDX5, DHX15, DHX9, DKC1, DNAJA3, DSC1, DSG1,
DSP, ECE1, ECI1, ECI2, EFTUD2, EIF3B, ETFB, FASTKD2, FASTKD4, FAU, FBL, FLNA, FLNB, FMNL2, FN1, FUBP1, GFM1, GNA11, GNAI2, GPI, GTPBP4, H1-0, HMGB1, HMOX1, HNRNPA0,
HNRNPA3, HNRNPAB, HNRNPDL, HNRNPM, HNRNPUL1, HNRNPUL2, HP1BP3, HSPA4, IDH3A, IDH3B, IGF2BP1, ILF3, JUP, KHSRP, KIDINS220, KPNB1, LDLR, MATR3, MBOAT7, MMUT, MRPL15, MRPS2, MRPS5, MRPS9, MT-ND4,
MTCH1, MTX1, MYO1B, NCEH1, NDUFB5, NDUFV1, NEFL, NOC3L, NONO, NOP2, NOP56, NOP58, NRCAM, OPA1, OXA1L, PABPN1, PCBP1, PES1, PITRM1, PKP1, PLEC, PLPP2, PLXNB2, PNN, PRDX1,
PRPF19, PRPF6, PRPF8, RACK1, RALY, RAN, RBM12B, RBM14, RBM14-RBM4, RHOT2, RNPS1, RPF2, RPL17, RPL21, RPL23A, RPL27A, RPL35A, RPL6, RPL9, RPS10, RPS14, RPS15A, RPS16, RPS17, RPS19,
RPS2, RPS20, RPS23, RPS25, RPS3, RPS3A, RPS4X, RPS5, RPS7, RPS9, RSL1D1, SAP18, SBSN, SCARB2, SERPINB12, SLC25A10, SLC25A12, SLC35B2, SLC38A2, SLC7A5, SNRNP200, SNW1, SRSF1, SRSF6, SRSF7,
SRSF9, STT3A, STX4, SUCLA2, SUCLG1, SUN2, SURF4, SYNCRIP, TAF15, TCP1, TGM1, TGM2, TGM3, TOP2A, TRA2A, TRIM27, TUBB4B, UBTF, VAT1, VTN, XPNPEP3, XRCC5, YWHAE, ZNF326
